POLR2E
Homo sapiens, Harmonizome dataset Pathway Commons Protein-Protein Interactions

polymerase (RNA) II (DNA directed) polypeptide E, 25kDa. This gene encodes the fifth largest subunit of RNA polymerase II, the polymerase responsible for synthesizing messenger RNA in eukaryotes. This subunit is shared by the other two DNA-directed RNA polymerases and is present in two-fold molar excess over the other polymerase subunits. An interaction between this subunit and a hepatitis virus transactivating protein has been demonstrated, suggesting that interaction between transcriptional activators and the polymerase can occur through this subunit. A pseudogene is located on chromosome 11. [provided by RefSeq, Jul 2008] (NCBI Entrez Gene Database, 5434)

Link: http://www.ncbi.nlm.nih.gov/gene/5434
Set type: interacting protein
Association: protein-protein associations from low-throughput or high-throughput protein-protein interaction data
Measurement: association by data aggregation

Genes (1748):
A1CF, AAK1, AAMP, ABCF1, ABCF3, ABT1, ACACA, ACADVL, ACAT1, ACIN1, ACLY, ACOT9, ACTA1, ACTA2, ACTB, ACTBL2, ACTC1, ACTG1, ACTG2, ACTL6A, ACTN4, ACTR1A, ACTR2, ADD1, ADD3,
ADISSP, ADNP, AFDN, AFF1, AFF4, AFG2A, AFG2B, AGBL1, AGL, AGO1, AGO2, AHCTF1, AHNAK, AHSA1, AIFM1, AIMP1, AIMP2, AKAP1, AKAP8, ALB, ALDH3A2, ALKBH2, ALKBH5, ALYREF, AMOT,
AMOTL1, ANAPC1, ANAPC2, ANAPC5, ANK2, ANKFY1, ANKRD30B, ANLN, ANP32B, ANXA2, ANXA7, AP1B1, AP2A1, AP2A2, AP2B1, AP3B1, AP3B2, APBB1IP, APEX1, API5, APLP1, APTX, AQR, ARAP1, ARCN1,
ARF4, ARF5, ARFGEF2, ARG1, ARHGAP17, ARHGAP21, ARHGAP32, ARHGEF1, ARHGEF11, ARHGEF12, ARHGEF2, ARHGEF6, ARID1A, ARID3A, ARID3B, ARPC5, ARR3, ARRB1, ARRB2, ASCC3, ASF1A, ASPH, ATAD3A, ATAD3B, ATF2,
ATG16L1, ATG3, ATG4B, ATG7, ATIC, ATM, ATP5F1A, ATP5F1B, ATP5F1C, ATP5F1D, ATP5PB, ATP5PD, ATP5PO, ATP6V1G2, ATR, ATRX, ATXN2L, AUH, AURKA, AURKB, AZGP1, AZU1, BABAM1, BACH2, BAG2,
BANF1, BARD1, BAZ1A, BCAS2, BCL2L2-PABPN1, BCL7C, BCLAF1, BLM, BMS1, BOLA2, BPIFC, BRCA1, BRD8, BRIX1, BSN, BTAF1, BUB1, BUB1B, BUB3, BUD23, BUD31, BYSL, BZW1, BZW2, C18orf32,
C19orf53, C1QBP, CACYBP, CAD, CALD1, CALM1, CALR, CAMK2D, CAMK2G, CAMSAP3, CAND1, CANX, CAPG, CAPN1, CAPRIN1, CAPZA1, CAPZB, CARM1, CAVIN1, CAVIN3, CCAR1, CCDC117, CCDC124, CCDC59, CCDC85B,
CCDC85C, CCDC86, CCDC88C, CCNB1, CCNC, CCNH, CCNT1, CCNT2, CCT2, CCT3, CCT4, CCT5, CCT6A, CCT7, CCT8, CDC16, CDC23, CDC27, CDC37, CDC42, CDC5L, CDC73, CDCA2, CDH1, CDK1,
CDK11A, CDK12, CDK13, CDK19, CDK2AP1, CDK3, CDK4, CDK7, CDK8, CDK9, CDKN2AIP, CDSN, CELF1, CENPF, CENPV, CEP97, CFL1, CGGBP1, CHCHD1, CHD1L, CHD3, CHD4, CHD7, CHD8, CHD9,
CHEK1, CHERP, CHGB, CHLSN, CHORDC1, CHTF18, CHTOP, CHUK, CIRBP, CKAP4, CKAP5, CKB, CLP1, CLPB, CLTA, CLTB, CLTC, CLTCL1, CMAS, CMSS1, CMYA5, CNBP, CNOT1, CNOT6, CNP,
CNST, COBLL1, COL17A1, COLGALT1, COPA, COPB1, COPB2, COPG1, COPG2, COPS3, COPS5, COPS6, CPNE1, CPNE3, CPNE8, CPSF1, CPSF2, CPSF3, CPSF4, CPSF6, CPSF7, CPT1A, CRCP, CRYBG1, CRYZ,
CS, CSDE1, CSE1L, CSK, CSN2, CSNK1A1, CSNK1A1L, CSNK2A1, CSNK2B, CSTA, CSTF1, CSTF2, CSTF3, CTCF, CTDP1, CTNNA1, CTNNB1, CTNND1, CTPS1, CTR9, CTSA, CTSG, CTTN, CUL1, CUL3,
CUL5, CWF19L1, DAP3, DARS1, DARS2, DAZAP1, DBR1, DCD, DCTN1, DCTN2, DDB1, DDB2, DDOST, DDRGK1, DDX1, DDX17, DDX18, DDX19A, DDX19B, DDX20, DDX21, DDX23, DDX24, DDX27, DDX28,
DDX31, DDX39A, DDX39B, DDX3X, DDX3Y, DDX41, DDX42, DDX46, DDX47, DDX5, DDX50, DDX52, DDX54, DDX55, DDX56, DDX6, DECR1, DECR2, DEPDC7, DGAT2L7P, DGKE, DGKG, DGKH, DGKZ, DHCR24,
DHRS2, DHX15, DHX16, DHX30, DHX36, DHX37, DHX38, DHX8, DHX9, DIAPH1, DIAPH3, DICER1, DIDO1, DIMT1, DIS3, DIS3L2, DKC1, DLST, DMAP1, DMD, DNAAF10, DNAH1, DNAH3, DNAJA1, DNAJA2,
DNAJC10, DNAJC13, DNAJC9, DNALI1, DNM1L, DNM2, DOCK1, DOCK2, DOK1, DOK7, DPCD, DPF2, DPY30, DR1, DRAP1, DRG1, DSG1, DSG4, DSP, DTYMK, DUS3L, DUT, DYNC1H1, DYNC1LI1, DYNC1LI2,
EAF1, EAF2, EBNA1BP2, EEF1A1, EEF1A2, EEF1B2, EEF1D, EEF1E1, EEF1G, EEF2, EEFSEC, EFTUD2, EHD1, EHD4, EHHADH, EIF2AK2, EIF2AK4, EIF2S1, EIF2S2, EIF2S3, EIF3A, EIF3B, EIF3C, EIF3D, EIF3E,
EIF3F, EIF3G, EIF3H, EIF3I, EIF3K, EIF3L, EIF3M, EIF4A1, EIF4A3, EIF4B, EIF4E, EIF4G1, EIF4G2, EIF4H, EIF5B, ELAVL1, ELF1, ELL, ELL2, ELL3, EMG1, EML4, ENAH, ENO1, ENO2,
EPB41L1, EPB41L2, EPB41L3, EPB41L5, EPPK1, EPRS1, EPS8L2, ERBIN, ERCC1, ERCC2, ERCC3, ERCC4, ERCC5, ERCC6, ERCC8, ERH, ERI1, ESF1, ESRP2, ESYT1, ESYT2, ETF1, ETV6, EWSR1, EXOC1,
EXOC2, EXOC3, EXOC4, EXOC5, EXOC7, EXOSC1, EXOSC10, EXOSC2, EXOSC3, EXOSC4, EXOSC5, EXOSC6, EXOSC7, EXOSC8, EXOSC9, FAM120A, FANCI, FAR1, FARP1, FARSA, FASN, FASTKD2, FAU, FBL, FBXO45,
FCF1, FEN1, FERMT1, FGFBP1, FHOD1, FIP1L1, FKBP14, FKBP4, FKBP5, FKBP8, FLG2, FLII, FLNA, FMR1, FN1, FOS, FOXK1, FOXK2, FTO, FTSJ3, FUBP1, FUBP3, FUS, FXR1, FYTTD1,
G3BP1, G3BP2, GABARAP, GABARAPL2, GAPDH, GAR1, GARS1, GATAD2A, GATAD2B, GCN1, GEMIN2, GEMIN4, GEMIN5, GFAP, GIGYF2, GLUD1, GM2A, GNA14, GNL2, GNL3, GPATCH4, GPC6, GPI, GPKOW, GPN3,
GRB7, GRSF1, GRWD1, GSDME, GSN, GSPT1, GSTP1, GTF2B, GTF2E1, GTF2E2, GTF2F1, GTF2F2, GTF2H1, GTF2H2, GTF2H3, GTF2H4, GTF2I, GTF3C1, GTF3C2, GTF3C3, GTF3C4, GTF3C5, GTPBP1, GTPBP10, GTPBP4,
GTSE1, GUCY2F, GUF1, GULP1, GVINP1, H1-0, H1-1, H1-10, H1-2, H1-3, H1-4, H1-5, H2AC13, H2AC21, H2AC4, H2AX, H2BC13, H2BC17, H2BC21, H3-3A, H4C6, HACD3, HADHA, HADHB, HARS1,
HARS2, HAUS7, HBS1L, HCFC1, HDAC1, HDAC2, HDAC6, HDLBP, HELLS, HEXIM1, HEXIM2, HIP1R, HIRA, HKDC1, HLTF, HMGA1, HMGA2, HMGB1, HMGB2, HMGB3, HNF1A, HNF4A, HNRNPA0, HNRNPA1, HNRNPA2B1,
HNRNPA3, HNRNPAB, HNRNPC, HNRNPD, HNRNPDL, HNRNPF, HNRNPH1, HNRNPH2, HNRNPH3, HNRNPK, HNRNPL, HNRNPLL, HNRNPM, HNRNPR, HNRNPU, HNRNPUL1, HNRNPUL2, HP1BP3, HPSE, HS2ST1, HSD17B10, HSD17B4, HSDL2, HSP90AA1, HSP90AA2P,
HSP90AB1, HSP90B1, HSPA12A, HSPA1B, HSPA1L, HSPA4, HSPA4L, HSPA5, HSPA6, HSPA7, HSPA8, HSPA9, HSPB1, HSPD1, HSPE1, HSPH1, HTATSF1, HYOU1, IARS1, IFI16, IGF2BP1, IGF2BP2, IGF2BP3, IGHA1, IK,
IKBKG, ILF2, ILF3, ILK, IMP3, IMPDH2, INA, INTS1, INTS10, INTS12, INTS13, INTS2, INTS3, INTS5, INTS6, IPO4, IPO5, IPO9, IQGAP1, IRGQ, IRS4, ISY1, ITCH, IVNS1ABP, JUP,
KANSL3, KARS1, KCTD12, KCTD3, KCTD6, KDM1A, KEAP1, KHDRBS1, KHSRP, KIAA0930, KIF11, KIF18A, KIF21A, KIF27, KIF2C, KIF3A, KIF4A, KIFBP, KIFC1, KLF16, KMT2D, KPNA1, KPNA2, KPNA4, KPNB1,
KRT1, KRT10, KRT13, KRT14, KRT16, KRT18, KRT2, KRT24, KRT3, KRT31, KRT33B, KRT35, KRT5, KRT6A, KRT6B, KRT6C, KRT71, KRT75, KRT76, KRT77, KRT78, KRT8, KRT80, KRT82, KRT85,
KRT9, KTI12, KTN1, KYAT3, LAD1, LAMA5, LAMB1, LANCL1, LARP1, LARP4, LARS1, LDHA, LDHB, LDLRAP1, LEO1, LGALS3BP, LIG3, LIMA1, LIMS1, LIN28B, LIN7A, LIN7C, LMNA, LMTK2, LONP1,
LRP11, LRPPRC, LRRC15, LRRC40, LRRC47, LRRC59, LRWD1, LSG1, LSM1, LSM14A, LSM14B, LSM2, LSM3, LSM4, LSM6, LSM7, LUC7L, LUC7L2, LUC7L3, LYAR, LYZ, LZTR1, MACF1, MAD1L1, MAGED2,
MAGOH, MAGT1, MAP1B, MAP2K2, MAP2K3, MAP2K7, MAP3K1, MAP3K14, MAP3K7, MAP4, MAP4K4, MAPK1, MARCKS, MARCKSL1, MARK2, MARS1, MATR3, MAZ, MBD3, MCCC2, MCM3, MCM4, MCM5, MDC1, MDH2,
MDN1, ME2, MED1, MED10, MED11, MED12, MED13, MED13L, MED14, MED15, MED16, MED17, MED18, MED19, MED20, MED21, MED22, MED23, MED24, MED25, MED26, MED27, MED28, MED29, MED30,
MED31, MED4, MED6, MED7, MED8, MED9, METTL1, METTL13, METTL16, METTL17, METTL3, MGME1, MGMT, MICU1, MICU2, MIF, MKI67, MLH1, MLKL, MNAT1, MNDA, MOB1A, MOGS, MORF4L1, MORF4L2,
MOV10, MPG, MPHOSPH10, MPHOSPH9, MPP2, MPRIP, MRE11, MRM1, MRPL11, MRPL12, MRPL15, MRPL16, MRPL18, MRPL22, MRPL40, MRPL41, MRPL48, MRPL9, MRPS11, MRPS12, MRPS14, MRPS15, MRPS16, MRPS17, MRPS18B,
MRPS18C, MRPS2, MRPS23, MRPS26, MRPS27, MRPS28, MRPS31, MRPS34, MRPS35, MRPS7, MRPS9, MSH2, MSH3, MSH6, MSI2, MTA2, MTDH, MTFMT, MTHFD1, MTHFD1L, MTOR, MTPN, MTREX, MVP, MYBBP1A,
MYCBP2, MYH9, MYL6, MYLK2, MYO15B, MYO1C, MYO6, MYOCD, NAA38, NACC1, NAP1L1, NAP1L4, NARS1, NARS2, NAT10, NBN, NBR1, NCAPD2, NCAPD3, NCAPG, NCAPH, NCBP1, NCOR1, NCOR2, NDC80,
NDUFS1, NEDD4, NEK9, NELFA, NELFB, NELFCD, NELFE, NET1, NFAT5, NFATC2IP, NFIA, NFIB, NFIC, NFIX, NFKB1, NIBAN2, NIPBL, NIPSNAP1, NIPSNAP2, NME1, NME2, NME4, NMT1, NOA1, NOB1,
NOC2L, NOC3L, NOC4L, NOL8, NOLC1, NOM1, NONO, NOP10, NOP14, NOP16, NOP2, NOP53, NOP56, NOP58, NOP9, NPLOC4, NPM1, NR2C2, NR2F2, NR2F6, NSF, NSUN2, NSUN4, NSUN5, NUCLEOLIN,
NUDC, NUDCD3, NUDT1, NUDT21, NUF2, NUFIP2, NUMA1, NUP153, NUP155, NUP210, NUP37, NUP50, NUP88, NUSAP1, NXF1, OLA1, ORC2, ORC3, OSBPL10, OSBPL9, OTUD1, OXSR1, P3H1, P4HB, PAAF1,
PABPC1, PABPC4, PABPN1, PACS1, PAF1, PAICS, PAIP2, PAK1, PAK4, PAK5, PARN, PARP1, PARP2, PARP4, PARVA, PARVB, PATL1, PATZ1, PAXIP1, PBRM1, PBXIP1, PCBP1, PCBP2, PCF11, PCMT1,
PCNA, PDCD6, PDCD6IP, PDE4D, PDF, PDIA3, PDIA6, PDLIM7, PDRG1, PDXK, PEBP1, PECR, PEG10, PEG3, PELP1, PES1, PFDN2, PFDN6, PFKM, PFKP, PFN1, PFN2, PGAM5, PGD, PHB1,
PHB2, PHF5A, PHGDH, PHKA2, PICALM, PIH1D1, PIK3C2A, PIK3R2, PIK3R4, PIP4K2A, PIPOX, PKM, PKN2, PKP1, PKP3, PLA1A, PLCD3, PLCE1, PLEC, PLK1, PLOD1, PLOD3, PLRG1, PML, PNKP,
PNN, PNO1, PNPLA6, POGZ, POLB, POLD1, POLD3, POLDIP3, POLE, POLG, POLG2, POLR1A, POLR1B, POLR1C, POLR1D, POLR1E, POLR1G, POLR2A, POLR2B, POLR2C, POLR2D, POLR2F, POLR2G, POLR2H, POLR2I,
POLR2J, POLR2K, POLR2L, POLR3A, POLR3B, POLR3C, POLR3D, POLR3E, POLR3F, POLR3H, POLRMT, POP1, POP4, POP5, POTEKP, POU2F1, PPIA, PPIG, PPIL4, PPM1A, PPM1B, PPP1CA, PPP1CB, PPP1CC, PPP1R10,
PPP1R11, PPP1R12A, PPP1R13B, PPP1R13L, PPP1R18, PPP1R2, PPP1R7, PPP1R8, PPP1R9A, PPP1R9B, PPP2R1A, PPP2R1B, PPP3CB, PPP5C, PRDX1, PRDX2, PRDX3, PRDX4, PRDX6, PRKAG1, PRKCI, PRKDC, PRMT1, PRMT5, PRP4K,
PRPF19, PRPF3, PRPF31, PRPF38B, PRPF4, PRPF40A, PRPF6, PRPF8, PRPH, PRPS1, PRR14L, PRRC2A, PRRC2C, PSIP1, PSMC1, PSMC2, PSMC3, PSMC4, PSMC5, PSMC6, PSMD1, PSMD11, PSMD12, PSMD13, PSMD2,
PSMD3, PSPC1, PTBP1, PTBP3, PTCD1, PTCD3, PTCH2, PTGES3, PTRH2, PUF60, PUM2, PUM3, PURA, PUS1, PUS7, PWP1, PYCR3, PYGL, QARS, QKI, RAB11FIP5, RABEP2, RACGAP1, RAD18, RAD21,
RAD50, RAD51, RAE1, RALY, RAMAC, RANBP2, RANBP6, RANGAP1, RAPGEF2, RARS1, RARS2, RBBP4, RBBP5, RBBP7, RBM10, RBM12, RBM14, RBM15, RBM17, RBM19, RBM22, RBM26, RBM27, RBM28, RBM3,
RBM34, RBM39, RBM4, RBM42, RBM45, RBM4B, RBM8A, RBMS1, RBMX, RBMXL2, RCBTB1, RCC1, RCN2, RCOR1, RECQL, RECQL5, REPIN1, RFC1, RFC2, RFC3, RFC4, RFC5, RGS3, RIF1, RING1,
RIOK1, RNASE3, RNASEH1, RNF2, RNMT, RNPS1, RO60, ROCK1, ROCK2, RPA1, RPA2, RPA3, RPAP2, RPAP3, RPL10, RPL10A, RPL10L, RPL11, RPL12, RPL13, RPL13A, RPL14, RPL15, RPL17, RPL18,
RPL19, RPL21, RPL22, RPL23, RPL23A, RPL24, RPL26, RPL26L1, RPL27, RPL27A, RPL28, RPL3, RPL30, RPL31, RPL32, RPL34, RPL35, RPL35A, RPL36, RPL36A, RPL38, RPL4, RPL5, RPL6, RPL7,
RPL7A, RPL8, RPLP0, RPLP1, RPLP2, RPN1, RPP30, RPP38, RPS10, RPS11, RPS12, RPS13, RPS14, RPS15, RPS15A, RPS16, RPS17, RPS18, RPS19, RPS19BP1, RPS2, RPS20, RPS23, RPS24, RPS25,
RPS26, RPS27, RPS28, RPS29, RPS3, RPS3A, RPS4X, RPS4Y1, RPS4Y2, RPS5, RPS6, RPS6KA4, RPS6KB2, RPS7, RPS8, RPS9, RPSA, RPTN, RPUSD2, RPUSD3, RRP1, RRP12, RRP1B, RRS1, RSL1D1,
RTCA, RTCB, RTRAF, RUVBL1, RUVBL2, RXRB, S100A10, S100A9, SACK1H, SAFB2, SAG, SART1, SATB1, SCAF4, SCRIB, SCYL2, SDAD1, SDHA, SEC13, SEC23A, SEC23B, SEC24C, SEC31B, SEC61A1, SEH1L,
SEPTIN2, SEPTIN7, SEPTIN9, SERBP1, SERPINB3, SERPINH1, SET, SETX, SF1, SF3A1, SF3A2, SF3A3, SF3B1, SF3B2, SF3B3, SF3B4, SF3B5, SFPQ, SGPL1, SHMT2, SHOC2, SHROOM3, SIPA1L1, SLC1A3, SLC25A3,
SLC25A5, SLC27A2, SLC3A2, SLIRP, SLTM, SMARCA2, SMARCA4, SMARCA5, SMARCAD1, SMARCAL1, SMARCB1, SMARCC1, SMARCC2, SMARCD1, SMARCE1, SMC1A, SMC2, SMC3, SMC4, SMCHD1, SMG1, SMG8, SMG9, SMN2, SMU1,
SMURF2, SND1, SNRNP200, SNRNP27, SNRNP40, SNRNP70, SNRPA, SNRPA1, SNRPB, SNRPB2, SNRPC, SNRPD1, SNRPD2, SNRPD3, SNRPE, SNRPF, SNRPG, SNU13, SNUPN, SNW1, SOX15, SOX9, SPATS2L, SPI1, SPIN1,
SPIN3, SPRYD3, SPTAN1, SPTBN1, SQSTM1, SREK1, SRP14, SRP19, SRP54, SRP68, SRP72, SRP9, SRPK1, SRPK2, SRPRA, SRPRB, SRRM1, SRRM2, SRRT, SRSF1, SRSF10, SRSF11, SRSF2, SRSF3, SRSF4,
SRSF5, SRSF6, SRSF7, SRSF9, SSB, SSBP1, SSR4, SSRP1, SSX2IP, STAG1, STAP1, STAT1, STAU1, STBD1, STIP1, STK38, STK38L, STRAP, STRBP, STUB1, STXBP5, SUB1, SUGT1, SUPT16H, SUPT5H,
SUPT6H, SUPV3L1, SYMPK, SYNCRIP, SYNE1, SYT5, TAB1, TAB2, TAF1, TAF10, TAF11, TAF12, TAF13, TAF15, TAF2, TAF3, TAF4, TAF4B, TAF5, TAF6, TAF7, TAF8, TAF9, TAOK1, TARDBP,
TARS2, TBC1D2B, TBL1XR1, TBL2, TBP, TCEA1, TCEAL1, TCEAL2, TCEAL4, TCEANC2, TCOF1, TCP1, TDRD5, TECR, TELO2, TFAM, TFB2M, TFG, TFIP11, TFPI, TGM1, TGM2, TGM3, THAP11, THBS1,
THOC1, THOC2, THOC6, THRAP3, THUMPD1, TIA1, TIAL1, TJP1, TJP2, TLN1, TMC1, TMEM109, TMEM160, TMEM214, TMLHE, TMOD3, TMPO, TNRC6B, TOE1, TOMM34, TOP1, TOX4, TP53, TP53BP2, TPRN,
TRA2A, TRA2B, TRAP1, TRIM21, TRIM25, TRIM28, TRIM29, TRIM45, TRIM56, TRIP12, TRIP13, TRMT112, TRMT2A, TRMT6, TRMT61A, TRMT61B, TRRAP, TRUB1, TSG101, TSLIG2, TSLIG3A, TSLIG3B, TSLIG3C, TSN, TSR1,
TSR2, TTBK2, TTC4, TTC9C, TTI1, TTK, TTN, TUBA1A, TUBA1C, TUBA3C, TUBA3E, TUBA4A, TUBAL3, TUBB, TUBB1, TUBB2A, TUBB2B, TUBB3, TUBB4B, TUBG1, TUBGCP2, TUBGCP3, TUFM, TUT4, TWF1,
TXN, U2AF1, U2AF2, U2SURP, UBA5, UBA52, UBAP2L, UBB, UBC, UBE2M, UBE2N, UBE2Q1, UBL4A, UBR5, UBTF, UCHL5, UFL1, UHRF1, UNC45A, UNC80, UPF1, UPF2, URI1, USP10, USP11,
USP19, USP24, USP39, USP4, USP48, USP7, UTP14A, UTP23, UTP3, UXT, VARS2, VASP, VCP, VIM, VPS33B, VPS35, VRK1, VSIG8, WAPL, WBP2, WDR18, WDR33, WDR5, WDR62, WDR77,
WDR82, WEE1, WIZ, WWOX, XAB2, XIAP, XPO6, XRCC1, XRCC5, XRCC6, XRN2, YAE1, YARS2, YBX1, YBX3, YES1, YLPM1, YTHDC2, YTHDF1, YTHDF2, YTHDF3, YWHAB, YWHAE, YWHAG, YWHAZ,
YY1, ZBTB9, ZC2HC1A, ZC3H11A, ZC3H14, ZC3H15, ZC3H4, ZC3HAV1, ZCCHC10, ZCCHC3, ZCCHC8, ZFP91, ZFR, ZFYVE9, ZNF24, ZNF281, ZNF326, ZNF638, ZNF787, ZNHIT2, ZRANB2, ZSCAN1, ZYX
